# TIGD7 (tigger transposable element derived 7)

Organism: Homo sapiens
Source: ChEA3 tissue library, heart
Content: genes co-expressed with the factor in samples of this tissue

Co-expressed genes (300):
ARL14EP, LANCL1, SLC25A46, MRPS35, OXR1, NADK2, TOMM70, ATAD1, ACTR6, PHF10, RBM18, RMDN1, ANKRD46, SMIM13, PPP1CB, MRPL50, TMEM126B, TRMT13, FASTKD2, CPNE3, MMUT, PLN, PDIK1L, LAMTOR3, SCP2,
TCAIM, SEPSECS, RAVER2, ABCD3, COMMD10, BIVM, UFL1, FASTKD1, RHOQ, MED21, QRSL1, PPP2R5C, PNPLA8, PPP2R5A, WDSUB1, FBXO3, ZBED8L, GNPDA2, FPGT, LZIC, MDH1, NDUFB5, RCHY1, IKZF5, PCMTD2,
PLEKHF2, C9orf72, TMEM170B, MICU2, SLC25A36, OPA1, FAM8A1, CCDC121, AGL, COPS4, HSF2, RNF139, B3GALNT1, PRDX3, EIF2A, EFCAB7, COA5, CLPX, TMEM106B, KBTBD3, PJA2, LYRM1, PLCXD3, LYSMD3, SLC25A40,
ARMC1, ZNF12, SETDB2, NIPSNAP2, PDLIM5, CYP39A1, CCDC126, CHIC1, MAN1A2P1, GNPAT, ARL5A, CFAP418, FCHO2, ANKMY2, ARL8B, NDUFA5, EPM2AIP1, ZNF770, ZDHHC17, TMEM50B, FH, PDSS2, FAM217B, DNAJB9, ZNF542P,
MBLAC2, VPS36, MEF2A, FBXL17, POLR2M, PEX13, TRPC1, ERGIC2, ABHD10, MSANTD4, MRPS30, RNF19A, RLIG1, LRPPRC, NAPEPLD, PRELID3B, PSMC6, NNT, TUBE1, ABITRAM, IBTK, RP11-835E18.4, GUF1, ZNF181, SLC30A9,
GFM2, MTARC2, MICU3, ZFAND6, RDH14, HOMER1, SAMTOR, DENND1B, CBR4, COPS5, DLAT, ATE1, CLDND1, CASD1, TSPAN12, THAP2, LRRC40, RCBTB1, LYRM2, ISCA1, ZBTB26, CGGBP1, CAPN7, POPDC3, PRMT3,
WASL, ZNF491, BBS10, FBXL3, TRAPPC6B, APPL1, KLHDC2, LYRM7, FGF12, MTERF3, CEP20, RCOR3, NKIRAS1, TMEM245, TRUB1, ZMYM5, TAF9B, HIGD1A, EFHC2, TAPT1, ZNF271P, TMEM117, BTBD1, CUL4A, DHX32,
HBP1, ZRANB2, USP16, ZMYND11, ELMOD2, PTER, HSDL2, PCCA, ERMP1, DUS4L, CLK4, SNRNP48, KLHDC10, RRAGD, NAA30, TEFM, MXI1, MRPL1, ZNF302, DLD, ATP5F1A, TSEN15, SMIM30, GLRB, ABCA11P,
TMEM242, DYNLT2, NDUFAF4, USP46, BORCS7, TAF7, SGCB, MFN1, MFF, LIN7A, ZNF432, MED7, C5orf15, EID1, NEBL, HSDL1, EMC2, IPO7, PCGF5, PAIP2B, PIK3CA, AUH, MTMR6, RNF146, MTRF1,
GCFC2, HSPA9, GZF1, TKTL1, NDFIP2, LIN9, ACADSB, PRKAR1A, NMD3, MTRES1, LDHB, BZW2, PPID, MMGT1, RIC8B, UBR7, KLHL24, RWDD4, RAB9B, NDFIP1, KPNA3, PLGRKT, MRPL32, LMBRD1, NR1D2,
SDHAF3, UBA3, NME5, CTNNA3, FAM76A, STRADB, IARS2, IFTAP, SLAIN2, UBR3, TMEM67, KBTBD2, NHLRC3, LPAR3, RRP15, TADA1, RP11-56M3.1, RABL3, VAPA, ATP5PB, ZYG11B, NT5C3A, SNX13, CCSER2, TBC1D4,
YIPF6, SDHD, PPP2CA, STX7, SAP30L, CYCS, AP5M1, MOCS2, AMY2B, TMEM47, DPY19L2, UQCRC2, PPP2R3C, DNAJC21, EXOC1, PPP2R3A, MAP10, LRRC39, SOS2, FAABTP, NDUFAF7, CLDN12, FASTKD3, FMR1, ARHGAP12
